Organism: Rattus norvegicus
Source: Reactome, Enrichment Map gene sets
Note: members projected from human orthologs

Genes (104):
- AABR07034730.2
- AABR07060971.1
- AABR07061001.1
- AABR07065782.1
- AABR07065808.1
- AABR07065812.2
- AABR07065813.1
- Cd247 (Cd247 molecule)
- Cd3g (CD3 gamma subunit of T-cell receptor complex)
- ENSRNOG00000062324
- ENSRNOG00000062682
- ENSRNOG00000062762
- ENSRNOG00000062853
- ENSRNOG00000062915
- ENSRNOG00000062976
- ENSRNOG00000063148
- ENSRNOG00000063329
- ENSRNOG00000063340
- ENSRNOG00000063341
- ENSRNOG00000063422
- ENSRNOG00000063550
- ENSRNOG00000063572
- ENSRNOG00000063707
- ENSRNOG00000063791
- ENSRNOG00000064041
- ENSRNOG00000064061
- ENSRNOG00000064085
- ENSRNOG00000064245
- ENSRNOG00000064481
- ENSRNOG00000064582
- ENSRNOG00000065160
- ENSRNOG00000065181
- ENSRNOG00000065237
- ENSRNOG00000065406
- ENSRNOG00000065564
- ENSRNOG00000065629
- ENSRNOG00000065670
- ENSRNOG00000065675
- ENSRNOG00000065690
- ENSRNOG00000065855
- ENSRNOG00000066010
- ENSRNOG00000066072
- ENSRNOG00000066203
- ENSRNOG00000066380
- ENSRNOG00000066406
- ENSRNOG00000066431
- ENSRNOG00000066785
- ENSRNOG00000066812
- ENSRNOG00000066814
- ENSRNOG00000066904
- ENSRNOG00000066922
- ENSRNOG00000066926
- ENSRNOG00000066971
- ENSRNOG00000067010
- ENSRNOG00000067025
- ENSRNOG00000067233
- ENSRNOG00000067273
- ENSRNOG00000067516
- ENSRNOG00000067603
- ENSRNOG00000067643
- ENSRNOG00000067679
- ENSRNOG00000067883
- ENSRNOG00000068055
- ENSRNOG00000068059
- ENSRNOG00000068381
- ENSRNOG00000068499
- ENSRNOG00000068847
- ENSRNOG00000069193
- ENSRNOG00000069427
- ENSRNOG00000069491
- ENSRNOG00000069766
- ENSRNOG00000069828
- ENSRNOG00000069901
- ENSRNOG00000069940
- ENSRNOG00000070091
- ENSRNOG00000070192
- ENSRNOG00000070244
- ENSRNOG00000070247
- ENSRNOG00000070810
- ENSRNOG00000070812
- ENSRNOG00000070816
- ENSRNOG00000070832
- ENSRNOG00000070933
- ENSRNOG00000071049
- ENSRNOG00000071091
- Fcgr1a (Fc gamma receptor 1A)
- Fcgr2b (Fc gamma receptor 2B)
- Fcgr3a (Fc gamma receptor 3A)
- Fgr (FGR proto-oncogene, Src family tyrosine kinase)
- Fyn (FYN proto-oncogene, Src family tyrosine kinase)
- Hck (HCK proto-oncogene, Src family tyrosine kinase)
- Ighl4 (immunoglobulin heavy chain like 4)
- Igkv2-112l1 (immunoglobulin kappa variable 2-112 like 1)
- Igkv8-30l1 (immunoglobulin kappa chain variable 8-30 like 1)
- Igkvl-ps6 (immunoglobulin kappa variable like, pseudogene 6)
- Igkvl10 (immunoglobulin kappa variable like 10)
- Igkvl12 (immunoglobulin kappa variable like 12)
- Igkvl13 (immunoglobulin kappa variable like 13)
- Iglc1 (immunoglobulin lambda constant 1)
- Igll1 (immunoglobulin lambda-like polypeptide 1)
- Lyn (LYN proto-oncogene, Src family tyrosine kinase)
- Src (SRC proto-oncogene, non-receptor tyrosine kinase)
- Syk (spleen associated tyrosine kinase)
- Yes1 (YES proto-oncogene 1, Src family tyrosine kinase)

Pathway: FCGR activation
Identifier: R-RNO-2029481.1
